Organism: Rattus norvegicus
Source: Gene Ontology annotations
Aspect: biological process
Evidence codes: IBA biological aspect of ancestor; IDA direct assay; IEA electronic annotation; IMP mutant phenotype; ISO sequence orthology; ISS sequence or structural similarity

Genes annotated directly (16):
- Klc1 (kinesin light chain 1): involved in, IMP PMID:19861499
- Homer1 (homer scaffold protein 1): involved in, IDA PMID:12867517
- Nlgn2 (neuroligin 2): involved in, ISS; ISS (has input Syt11); IEA; ISO
- Colq (collagen like tail subunit of asymmetric acetylcholinesterase): involved in, ISS; ISO
- Nlgn1 (neuroligin 1): involved in, ISS; ISS (has input Syt11); ISO
- Dag1 (dystroglycan 1): involved in, IEA; ISO
- Hspg2 (heparan sulfate proteoglycan 2): involved in, ISO
- Dlg4 (discs large MAGUK scaffold protein 4): acts upstream of or within, ISO | involved in, IMP (has input Begain) PMID:12097487; IMP PMID:15620359; IBA; IEA; 1 more
- Shank1 (SH3 and multiple ankyrin repeat domains 1): involved in, ISS; IEA; ISO
- Pclo (piccolo (presynaptic cytomatrix protein)): involved in, IBA; ISO
- Bsn (bassoon (presynaptic cytomatrix protein)): involved in, IBA; ISO
- Baiap2 (BAR/IMD domain containing adaptor protein 2): involved in, IMP PMID:15758177
- Dlgap1 (DLG associated protein 1): involved in, IMP PMID:15496675
- Nrxn1 (neurexin 1): involved in, ISO
- Reln (reelin): involved in, ISO
- Sv2a (synaptic vesicle glycoprotein 2a): involved in, IMP PMID:19176798

Genes annotated directly: acts upstream of or within, ISO (4):
- Mpp4 (MAGUK p55 scaffold protein 4)
- Lrrtm1 (leucine rich repeat transmembrane neuronal 1)
- Cdk5 (cyclin-dependent kinase 5)
- Asic2 (acid sensing ion channel subunit 2)

Genes annotated directly: involved in, IBA (4):
- Dlg1 (discs large MAGUK scaffold protein 1)
- Dlg2 (discs large MAGUK scaffold protein 2)
- Dlg3 (discs large MAGUK scaffold protein 3)
- Stau2 (staufen double-stranded RNA binding protein 2)

Further genes annotated to more specific terms (61):
- Vwc2 (von Willebrand factor C domain containing 2)
- Grin2c (glutamate ionotropic receptor NMDA type subunit 2C)
- Mylk (myosin light chain kinase)
- Nrxn2 (neurexin 2)
- Neto1 (neuropilin and tolloid like 1)
- Olfm2 (olfactomedin 2)
- Nptxr (neuronal pentraxin receptor)
- Grip1 (glutamate receptor interacting protein 1)
- Grin2a (glutamate ionotropic receptor NMDA type subunit 2A)
- Cacng2 (calcium voltage-gated channel auxiliary subunit gamma 2)
- Cnih3 (cornichon family AMPA receptor auxiliary protein 3)
- Neto2 (neuropilin and tolloid like 2)
- Rab11a (RAB11a, member RAS oncogene family)
- Rab27b (RAB27B, member RAS oncogene family)
- Erbb4 (erb-b2 receptor tyrosine kinase 4)
- Grip2 (glutamate receptor interacting protein 2)
- Cacng3 (calcium voltage-gated channel auxiliary subunit gamma 3)
- Cacng7 (calcium voltage-gated channel auxiliary subunit gamma 7)
- Gnai1 (G protein subunit alpha i1)
- Zdhhc15 (zDHHC palmitoyltransferase 15)
- Kif5c (kinesin family member 5C)
- Kif5b (kinesin family member 5B)
- C1ql3 (complement C1q like 3)
- Gpsm2 (G-protein signaling modulator 2)
- Vamp4 (vesicle-associated membrane protein 4)
- Stx3 (syntaxin 3)
- Vamp2 (vesicle-associated membrane protein 2)
- Adam22 (ADAM metallopeptidase domain 22)
- Vps35 (VPS35 retromer complex component)
- Git1 (GIT ArfGAP 1)
- Map1a (microtubule-associated protein 1A)
- Erbb2 (erb-b2 receptor tyrosine kinase 2)
- Mapk10 (mitogen activated protein kinase 10)
- Kif5a (kinesin family member 5A)
- Zdhhc2 (zDHHC palmitoyltransferase 2)
- Stx4 (syntaxin 4)
- Mecp2 (methyl CpG binding protein 2)
- Zdhhc12 (zDHHC palmitoyltransferase 12)
- C1ql2 (complement C1q like 2)
- Rapsn
- Lgi1 (leucine-rich, glioma inactivated 1)
- Clstn1 (calsyntenin 1)
- Exoc4 (exocyst complex component 4)
- Nptx2 (neuronal pentraxin 2)
- Lrrc7 (leucine rich repeat containing 7)
- Snap23 (synaptosome associated protein 23)
- Snap47 (synaptosome associated protein 47)
- Slitrk3 (SLIT and NTRK-like family, member 3)
- Mapk8ip3 (mitogen-activated protein kinase 8 interacting protein 3)
- Erbin (erbb2 interacting protein)
- Gphn (gephyrin)
- Sacm1l (SAC1 like phosphatidylinositide phosphatase)
- Nptx1 (neuronal pentraxin 1)
- Hspb1 (heat shock protein family B (small) member 1)
- Grin1 (glutamate ionotropic receptor NMDA type subunit 1)
- Lhfpl4 (LHFPL tetraspan subfamily member 4)
- Rab8a (RAB8A, member RAS oncogene family)
- Nrxn3 (neurexin 3)
- Scrib (scribble planar cell polarity protein)
- Lrrc1 (leucine rich repeat containing 1)
- Nsg1 (neuronal vesicle trafficking associated 1)

GO term: protein localization to synapse
Any process in which a protein is transported to, and/or maintained at the synapse, the junction between a nerve fiber of one neuron and another neuron or muscle fiber or glial cell.
Identifier: GO:0035418
Synonyms: protein localisation to synapse
Parent terms: is a protein localization to cell junction
Child terms with annotated genes: protein localization to postsynapse (54); gephyrin clustering involved in postsynaptic density assembly (6); protein localization to presynapse (10)
